Organism: Homo sapiens
Source: Harmonizome dataset TISSUES Text-mining Tissue Protein Expression Evidence Scores
Set type: tissue
Association: protein-tissue associations from automated text-mining of biomedical literature
Measurement: association by text-mining

Genes (270):
ODC1, TGFB1, TFF3, SLFN12, CDX2, CASP3, CDX1, IL1B, SI, NFKBIA, AKT1, JUN, CCND1, PRKD1, TJP1, PTGS2, CT47A9, IL11, HEPH, OCLN, SLC40A1, ATP7A, TNF, CEBPD, GAST,
TRIM40, BAX, CRIP1, SRC, HSPA4, PTK2B, HRAS, IGF1, CDKN1A, CDH1, TLR4, SLC19A1, SLC5A8, TP53, RELA, EGFR, HBEGF, HMX1, TFF2, ZHX2, OSBP2, ERP29, SLC1A4, SLC16A1, ANXA5,
TRPC1, AK6, FOS, CYP51A1, ELAVL1, ISX, FN1, TSEN54, KRAS, RARS2, NRG4, INS, FGF12, PARP1, FGF7, TJP2, RAC3, IGFBP2, RAC1, ALPG, ALPL, SKIL, ALPP, GRK6, GNPDA2,
CAPN8, SLC2A2, MAPK3, IL6, CDK4, MAPK8, NKX6-2, HS3ST1, LALBA, SOD2, SLC10A2, BCL2L1, FBXO5, MAP2K3, GRK4, FZD4, CLDN3, PLCG1, JAG2, SMAD7, SND1, NOS2, GRB2, PHF13, CDC6,
GPC3, IL15, KCNA1, CASP9, PDIA3, UGT2B4, CALM3, CALM2, OAZ2, CALM1, DEFA6, KCNN1, PSMC6, IL11RA, UPF2, OMG, NCK2, REG3A, SLC11A2, SMAD3, IL1RN, HNF4A, GKN1, JUND, KLF5,
MAPK14, CA7, XBP1, GABPB1, HP, LCT, RAB40AL, HPR, SULT4A1, CCND3, MNX1, SIVA1, EFNB1, HSF1, MYD88, ABCC1, LYPLA1, KCNN4, CXCR4, OAZ1, PRRC2A, SIAH2, LRP6, FZD1, MUC2,
CDK6, CCL2, VIL1, IL18RAP, CDK2, AREG, SLC5A6, GNPDA1, OSBP, HMGCR, MYC, GCG, EPHB2, PLEK, CREB1, RALB, TNFRSF9, AXIN2, WNT3A, PSG5, TMSB4X, CASP8, BTC, RPLP0, NRAS,
LTF, FGF20, CYBRD1, CCL20, ADM, LGR5, GAPDH, FZD8, MDM2, MRPS7, PPARG, ABCC3, CYLD, CDC42, STC1, PTGER4, LAMB3, SLC6A19, CREG1, CELF1, FZD5, MAP4, CXCL12, RND3, MTOR,
PNLIP, BBC3, MPO, SMAD2, MS4A1, GSK3B, CD79A, H3-7, H3-3B, H3-3A, ATG5, HYAL2, RPL13A, HTR2A, ATG12, ATG16L1, AFDN, PTGES, HSPA1A, MAPK11, UGT1A3, POR, GSTM2, UGT1A7, UGT1A10,
MUC3A, UGT1A8, UGT1A5, UGT1A4, MARK3, UGT1A9, LGALS4, MAPKAPK2, GLS2, SLC16A4, SLC16A3, RGS2, UGT1A1, OSTC, ID3, RHOB, CTSS, HPGD, XPO1, WNT5B, FZD6, EFNB2, TFF1, ALDOC, HMGB1,
ESD, DNAH8, NECTIN1, PTPRB, ARHGEF1, ALDOB, EPHB1, STAU1, STING1, ABCB4, NOX1, LY96, CTNND1, SLC26A6, MMP10, PCCA, TLK2, SPRY2, MYLK, WNT5A

Gene list: small intestine cell line
